Phenotype: Intra-epidermal blistering
Species: Homo sapiens
Database: Human Phenotype Ontology gene annotations
Description: A type of blistering in which the lesions are located within the epidermis with loss of cell-cell adhesion of keratinocytes. In simplex EB, cleavage occurs in the basal layer, which is the innermost layer of the epidermis and consists of a single layer of basal germinative cells (mostly epidermal Keratinocytes) that proliferate and thereby produce new cells for other epidermal layers. As the cells move towards the upper layers of the epidermis they mature and eventually form cornified cells. The suprabasal cell layer lies directly above the basal layer and is composed of five to ten layers of cells.
Identifier: HP:0033802
Parent terms: is a Blistering by histological location
Child terms with annotated genes: Stratum basale cleavage (4); Suprabasal cleavage (1); Cleavage at junction of stratum corneum and stratum granulosum (2)

Genes with this phenotype in their diseases (2):
- KRT5 (keratin 5): Generalized Severe Epidermolysis Bullosa Simplex 2A (OMIM:619555); Epidermolysis Bullosa Simplex 2E with Migratory Circinate Erythema (OMIM:609352, 9/9); epidermolysis bullosa simplex 2F, with mottled pigmentation (OMIM:131960, 12/12)
- PLEC (plectin): epidermolysis bullosa simplex 5C, with pyloric atresia (OMIM:612138); epidermolysis bullosa simplex 5B, with muscular dystrophy (OMIM:226670, 4/4)

Further genes annotated to more specific terms (4):
CDSN, ITGB4, KRT14, TGM5
